microRNA set: positive regulation of epidermal growth factor receptor signaling pathway (GO:0045742)
Species: Homo sapiens
Database: miEAA, GO Annotations mature

microRNAs (1):
- hsa-miR-29a-3p
